Transcription factor: ceh-5 (Homeobox protein ceh-5)
Organism: Caenorhabditis elegans
Source: TF2DNA, genes with a predicted binding site upstream (part 1 of 3)

Predicted targets (9281):
21ur-10032 21ur-10290 21ur-11407 21ur-11429 21ur-11728 21ur-12313 21ur-12508 21ur-13999 21ur-14437 21ur-14652 21ur-14670 21ur-14916 21ur-14945 21ur-15319 21ur-15405 21ur-15540 21ur-181 21ur-2108 21ur-4153 aagr-1 aagr-2 aagr-4 aakg-2 aakg-3 aakg-4
aap-1 aars-1 aat-3 aat-4 aat-6 aat-7 aat-8 abch-1 abcx-1 abf-4 abf-5 abhd-11.1 abhd-12 abhd-14 abhd-5.2 abl-1 abt-6 abtm-1 abts-1 abts-3 abu-13 abu-2 abu-5 abu-6 abu-7
abu-8 abu-9 AC3.12 acaa-2 acbp-3 acbp-4 acbp-5 acbp-6 acc-1 acdh-1 acdh-13 acdh-4 acdh-5 acdh-7 acds-10 ace-1 ace-2 ace-3 acer-1 acin-1 acl-1 acl-11 acl-4 acl-5 acl-6
acly-1 acn-1 aco-2 acox-1.2 acox-1.3 acox-3 acp-6 acr-10 acr-11 acr-12 acr-14 acr-15 acr-16 acr-17 acr-18 acr-21 acr-23 acr-24 acr-25 acr-3 acs-12 acs-13 acs-15 acs-17 acs-20
acs-21 acs-23 acs-25 acs-3 acs-7 act-2 actl-1 acy-1 acy-4 adal-1 adbp-1 add-2 adh-5 ador-1 adpr-1 adr-1 adt-3 aex-1 aex-2 aex-5 aex-6 aexr-1 aexr-2 aexr-3 aff-1
affl-1 affl-2 age-1 agef-1 agmo-1 agt-1 AH10.4 AH6.17 AH9.4 AH9.6 aha-1 ahcy-1 aho-3 ahsa-1 ain-1 aip-1 aipr-1 air-1 air-2 akir-1 akt-2 aldo-2 alfa-1 algn-11 algn-14
algn-7 alh-10 alh-11 alh-12 alh-2 alh-3 alr-1 alx-1 aly-1 aly-3 aman-2 aman-3 amdh-1 amt-4 amx-1 amx-2 amx-3 ani-1 anoh-1 anoh-2 anr-11 ant-1.2 apa-2 apc-10 apc-17
apc-2 ape-1 apg-1 aph-2 apm-1 apr-1 aprt-1 aps-3 apy-1 aqp-4 aqp-8 arc-1 argk-1 ari-1.1 ari-1.3 ari-2 ark-1 arl-3 arl-5 arl-6 arp-1 arp-11 arr-1 arrd-11 arrd-16
arrd-22 arrd-23 arrd-24 arrd-27 arrd-3 arrd-4 arrd-5 arrd-6 arrd-7 arrd-8 arv-1 arx-1 arx-4 asah-2 asb-1 ascc-1 asd-1 asg-1 asic-2 asm-1 asp-13 asp-14 asp-15 asp-16 asp-18
asp-19 asp-2 asp-3 asp-4 asp-6 asp-7 asp-8 atat-2 ate-1 atf-2 atf-4 atg-10 atg-16.1 atg-16.2 atg-4.1 atg-4.2 atg-5 atgp-1 atgp-2 atic-1 atm-1 atp-1 atp-2 atp-3 atp-5
atrn-1 attf-2 attf-6 atz-1 ave-1 avr-15 axl-1 B0001.2 B0019.2 B0024.11 B0024.15 B0025.4 B0025.5 B0034.2 B0034.4 B0034.7 B0035.13 B0035.15 B0035.3 B0041.1 B0041.8 B0205.12 B0205.14 B0205.4 B0205.8
B0207.10 B0207.6 B0207.7 B0207.9 B0212.3 B0212.6 B0218.5 B0222.11 B0228.1 B0228.6 B0228.7 B0228.8 B0228.9 B0238.9 B0244.15 B0244.4 B0244.6 B0244.7 B0244.9 B0250.18 B0250.7 B0250.8 B0252.3 B0252.5 B0261.5
B0261.6 B0261.9 B0272.3 B0273.1 B0273.115 B0280.11 B0280.17 B0280.7 B0280.9 B0281.1 B0281.5 B0284.3 B0285.3 B0302.4 B0303.14 B0303.16 B0303.4 B0304.2 B0304.4 B0310.1 B0310.2 B0310.3 B0334.20 B0336.12 B0348.2
B0361.3 B0361.9 B0365.9 B0393.7 B0395.3 B0410.1 B0416.10 B0416.7 B0432.11 B0432.6 B0432.8 B0454.26 B0457.2 B0462.5 B0464.6 B0464.9 B0491.6 B0495.5 B0495.9 B0496.6 B0507.15 B0507.2 B0507.6 B0507.7 B0507.9
B0511.12 B0524.2 B0546.4 B0546.5 B0554.1 B0554.2 B0554.5 B0554.7 B0563.1 B0563.6 B0563.9 baf-1 bah-1 BAH-4 bar-1 basl-1 bath-15 bath-2 bath-20 bath-21 bath-23 bath-30 bath-31 bath-33 bath-41
bath-42 bath-44 bath-45 bath-46 bath-47 bath-9 bbln-1 bbs-2 bbs-4 bbs-8 bckd-1B bcl-7 BE10.1 bec-1 best-1 best-10 best-13 best-17 best-2 best-21 best-26 best-5 best-6 bet-1 bet-2
bgnt-1.1 bgnt-1.5 bicd-1 bir-2 bli-2 bli-4 blos-1 blos-2 blos-8 bltp-3B bmk-1 bmy-1 bnc-1 bop-1 bpnt-1 bra-1 brap-2 brc-1 brc-2 brd-1 bre-1 bre-3 brf-1 bris-1 bro-1
btb-12 btb-13 btb-15 btb-16 btb-17 btb-2 btb-20 btb-3 btbd-10 btbz-2 btf-1 bub-3 bud-31 bug-1 bus-1 bus-10 bus-28 byn-1 C01A2.2 C01B7.5 C01B7.7 C01F1.5 C01F1.6 C01G10.1 C01G10.14
C01G10.7 C01G12.7 C01G5.4 C01G6.3 C01G6.4 C01G6.9 C01G8.1 C01H6.3 C01H6.8 C02B10.4 C02B10.6 C02B8.1 C02B8.12 C02F12.5 C02F12.8 C02F4.4 C02F4.5 C02F5.10 C02F5.12 C02F5.13 C02F5.2 C02F5.3 C02G6.1 C02G6.3 C03A3.2
C03A3.3 C03A7.13 C03B1.1 C03B1.10 C03B1.14 C03B1.2 C03B1.3 C03B1.5 C03B1.7 C03B1.9 C03F11.2 C03F11.4 C03G6.17 C03H12.1 C03H5.4 C03H5.6 C03H5.7 C04B4.1 C04B4.5 C04B4.6 C04C3.14 C04C3.9 C04E12.10 C04E6.4 C04E6.5
C04E6.8 C04E7.4 C04E7.5 C04F12.16 C04F12.6 C04F5.8 C04F6.7 C04G2.10 C04G2.5 C04G6.11 C04G6.2 C04G6.4 C04G6.6 C04H4.1 C04H5.1 C05A9.2 C05B5.1 C05B5.12 C05B5.16 C05B5.2 C05C10.5 C05C10.7 C05C12.5 C05C12.6 C05C8.7
C05D11.1 C05D11.13 C05D11.5 C05D12.2 C05D12.4 C05D2.8 C05D9.9 C05E11.3 C05E11.6 C05E4.12 C05E4.15 C05E4.7 C05G5.3 C05G5.5 C06A1.3 C06A1.7 C06A12.3 C06A5.10 C06A5.12 C06A5.2 C06A5.3 C06A6.4 C06A8.6 C06B3.16 C06C3.12
C06C3.7 C06C6.6 C06C6.7 C06E1.1 C06E1.11 C06E1.7 C06E1.9 C06E2.1 C06E2.5 C06E2.9 C06E7.2 C06E7.88 C06G3.3 C06G4.4 C06G4.6 C06H2.7 C06H5.12 C07A9.10 C07A9.13 C07B5.2 C07D10.1 C07D10.5 C07D10.6 C07D8.5 C07E3.9
C07G1.6 C07G3.10 C07H6.9 C08B11.9 C08B6.10 C08B6.2 C08B6.6 C08B6.8 C08D8.1 C08E3.13 C08E3.14 C08E8.1 C08E8.11 C08E8.3 C08F1.10 C08F1.6 C08F11.10 C08F11.2 C08F8.2 C08F8.3 C08G5.1 C08G9.2 C08H9.15 C08H9.16 C08H9.18
C09B9.2 C09B9.7 C09B9.85 C09D4.1 C09D4.4 C09E7.10 C09E7.4 C09E7.5 C09E7.6 C09E7.7 C09E7.8 C09E7.9 C09E8.1 C09E8.4 C09E9.1 C09F12.3 C09F5.1 C09F5.3 C09F9.1 C09F9.2 C09G1.2 C09G1.3 C09G1.4 C09G12.17 C09G9.1
C09G9.3 C09H10.5 C09H10.9 C09H5.1 C09H5.7 C10A4.1 C10A4.10 C10A4.13 C10A4.2 C10A4.4 C10A4.6 C10A4.7 C10B5.1 C10C5.3 C10C5.4 C10C5.5 C10C6.3 C10E2.1 C10E2.5 C10G11.6 C10G11.8 C10G8.3 C11D2.3 C11D2.7 C11E4.7
C11G10.2 C11G6.2 C11H1.7 C11H1.8 C12D12.4 C12D5.10 C12D5.4 C12D8.20 C12D8.21 C12D8.9 C13A10.1 C13A2.11 C13A2.12 C13A2.2 C13A2.3 C13B4.1 C13B9.2 C13C4.8 C13F10.6 C13F10.7 C13G5.2 C14A11.2 C14A11.5 C14A4.13 C14A4.8
C14A6.12 C14A6.13 C14A6.3 C14B1.2 C14B1.3 C14B1.7 C14B4.2 C14B9.3 C14C10.2 C14C11.1 C14C11.4 C14C6.3 C14C6.7 C14E2.3 C14E2.5 C14E2.6 C14E2.7 C14F11.7 C14H10.2 C14H10.3 C15A11.2 C15A11.4 C15A11.7 C15B12.1 C15B12.4
C15B12.8 C15B12.9 C15C6.3 C15C7.4 C15C8.4 C15C8.5 C15C8.8 C15F1.1 C15F1.2 C15F1.5 C15H11.1 C15H7.4 C15H9.11 C15H9.2 C15H9.4 C15H9.5 C16A11.10 C16A11.4 C16A11.7 C16A3.2 C16A3.5 C16A3.6 C16B8.3 C16B8.4 C16C10.13
C16C10.4 C16C10.8 C16C10.9 C16C2.4 C16C8.12 C16C8.16 C16C8.20 C16C8.21 C16C8.5 C16C8.8 C16D2.3 C16D6.1 C16D9.3 C16D9.5 C16D9.6 C16D9.8 C16E9.1 C17A2.4 C17B7.12 C17B7.14 C17B7.2 C17B7.4 C17C3.13 C17D12.3 C17D12.9
C17E4.1 C17E4.11 C17E4.19 C17E4.2 C17E7.12 C17F3.1 C17F4.7 C17F4.8 C17G1.14 C17G10.1 C17G10.6 C17H1.2 C17H12.11 C17H12.8 C18A11.3 C18A11.4 C18A11.6 C18A3.10 C18A3.11 C18A3.3 C18A3.7 C18B10.6 C18B12.4 C18B2.4 C18D11.3
C18D11.7 C18D11.9 C18D4.3 C18D4.4 C18E3.1 C18E9.5 C18F10.2 C18F10.9 C18G1.9 C18H7.10 C18H7.12 C18H7.14 C18H7.5 C18H7.6 C23F12.3 C23G10.1 C23G10.10 C23G10.2 C23G10.5 C23G10.7 C23H3.5 C23H4.6 C23H5.11 C23H5.12 C23H5.8
C24A11.2 C24A11.5 C24A11.6 C24A3.1 C24A3.4 C24A3.9 C24B5.4 C24B9.3 C24D10.4 C24D10.5 C24D10.6 C24D10.9 C24F3.2 C24H11.1 C24H11.2 C24H11.5 C24H12.1 C24H12.12 C24H12.2 C24H12.7 C24H12.8 C25A1.15 C25A11.10 C25A11.2 C25A6.1
C25A8.5 C25B8.8 C25D7.16 C25D7.5 C25D7.9 C25E10.11 C25E10.13 C25E10.16 C25F6.1 C25F6.8 C25F9.15 C25F9.2 C25F9.5 C25F9.6 C25G4.3 C25H3.1 C25H3.15 C25H3.17 C26B2.2 C26B2.5 C26B2.8 C26B9.1 C26C6.10 C26D10.4 C26D10.6
C26D10.7 C26E1.2 C26F1.1 C26F1.3 C26G2.2 C26H9A.3 C27A12.4 C27A2.7 C27A7.3 C27A7.5 C27A7.9 C27B7.2 C27B7.7 C27B7.9 C27C12.3 C27C7.7 C27D6.11 C27D6.3 C27D8.2 C27D8.3 C27D8.4 C27D9.1 C27F2.4 C27F2.6 C27F2.7
C27F2.9 C27H2.2 C27H5.2 C27H5.6 C28A5.1 C28A5.2 C28A5.6 C28C12.1 C28C12.11 C28C12.12 C28D4.10 C28D4.4 C28F5.1 C28F5.4 C28G1.10 C28G1.6 C29A12.1 C29A12.6 C29E4.12 C29E4.13 C29E4.14 C29E4.15 C29F4.3 C29F7.1 C29F7.3
C29F9.6 C29F9.8 C29G2.6 C30A5.10 C30A5.4 C30B5.2 C30B5.6 C30E1.2 C30E1.3 C30E1.4 C30E1.7 C30F12.2 C30F12.3 C30F12.4 C30F12.5 C30F8.3 C30G12.1 C30G12.2 C30G4.2 C30G4.5 C30G7.3 C30G7.4 C31A11.13 C31B8.1 C31B8.12
C31B8.16 C31B8.2 C31B8.9 C31C9.6 C31E10.4 C31G12.3 C31H1.2 C31H2.14 C31H2.4 C31H5.4 C32A9.1 C32B5.15 C32D5.14 C32D5.4 C32D5.8 C32E12.1 C32E8.4 C32F10.8 C32H11.11 C32H11.3 C33A11.2 C33A12.3 C33A12.4 C33B4.2 C33B4.5
C33D3.4 C33D9.10 C33E10.1 C33E10.5 C33F10.1 C33F10.11 C33F10.4 C33G3.4 C33G8.13 C33G8.2 C33H5.16 C34B2.3 C34B2.4 C34B2.9 C34B4.3 C34B4.4 C34B4.5 C34B7.1 C34C12.7 C34C6.10 C34D10.1 C34D4.10 C34D4.2 C34E10.10 C34E10.9
C34E11.2 C34E11.4 C34E11.7 C34E7.3 C34F11.2 C34F11.5 C34F11.8 C34F6.11 C34F6.7 C34F6.9 C34G6.3 C34H4.2 C35A5.10 C35A5.11 C35A5.3 C35B1.2 C35B1.4 C35C5.10 C35D10.3 C35D10.5 C35E7.2 C35E7.3 C35E7.5 C35E7.6 C35E7.7
C36A4.4 C36B1.11 C36B1.9 C36B7.4 C36B7.8 C36C9.5 C36C9.6 C36E8.6 C36H8.1 C37A2.8 C37A5.7 C37C3.2 C37C3.9 C37E2.2 C38C10.3 C38C3.4 C38C3.7 C38C3.8 C38C5.1 C38D9.13 C38D9.8 C38H2.2 C38H2.3 C39B10.1 C39B10.4
C39B5.14 C39B5.2 C39B5.5 C39D10.11 C39D10.5 C39D10.7 C39F7.1 C40A11.7 C40A11.8 C40H1.7 C40H1.9 C41A3.2 C41C4.9 C41D7.1 C41G11.1 C41G6.12 C41H7.2 C41H7.9 C42C1.12 C43C3.4 C43D7.7 C43E11.5 C43E11.9 C43F9.11 C43F9.4
C43H6.4 C44B11.1 C44B12.6 C44B7.11 C44B7.5 C44C10.11 C44C10.5 C44C11.6 C44E4.5 C44F1.1 C44H4.6 C44H9.5 C44H9.6 C44H9.7 C45B11.6 C45B11.8 C45B11.9 C45B2.6 C45E5.1 C45G3.4 C45G9.10 C45G9.11 C45G9.2 C45G9.4 C45H4.13
C45H4.18 C46A5.1 C46C11.4 C46C2.3 C46C2.5 C46C2.6 C46E10.1 C46E10.9 C46F11.4 C46F11.6 C46F2.1 C46F4.3 C46G7.5 C46H11.10 C46H11.2 C46H11.3 C46H11.6 C46H11.7 C46H3.1 C46H3.3 C47A4.1 C47C12.2 C47E12.11 C47E12.12 C47E12.13
C47E12.2 C47E8.11 C47E8.3 C47F8.1 C47F8.5 C47F8.7 C47G2.4 C48B4.12 C48B4.3 C48B4.6 C48B4.7 C48B4.8 C48B6.4 C48D5.3 C48E7.7 C49A1.1 C49A1.10 C49A9.1 C49A9.10 C49A9.2 C49A9.3 C49A9.4 C49A9.5 C49C3.11 C49C3.15
C49C3.20 C49C3.21 C49C3.6 C49C3.7 C49C3.8 C49C3.9 C49C8.2 C49F5.8 C49G7.1 C49G7.7 C49H3.12 C49H3.3 C50A2.3 C50B6.3 C50B6.7 C50C3.5 C50D2.2 C50E10.2 C50E3.13 C50E3.5 C50E3.9 C50F2.1 C50F2.2 C50F2.5 C50F4.1
C50F4.10 C50F4.12 C50F4.16 C50F4.4 C50F7.3 C50F7.5 C50F7.9 C50H11.13 C50H2.5 C51E3.6 C51E3.9 C52A11.3 C52A11.5 C52B11.4 C52B9.4 C52D10.1 C52E2.4 C52E4.7 C52G5.2 C53A3.3 C53A5.11 C53A5.17 C53B7.3 C53C11.2 C53D6.10
C53D6.11 C53D6.5 C53D6.6 C53D6.7 C53D6.8 C54A12.3 C54C6.4 C54C6.7 C54C8.4 C54D1.7 C54D10.13 C54D10.3 C54D10.4 C54D2.6 C54E10.7 C54E4.4 C54F6.16 C54F6.3 C54G4.2 C54G4.3 C54G7.1 C54H2.4 C55A1.11 C55A1.15 C55A1.9
C55A6.1 C55A6.11 C55A6.12 C55A6.3 C55A6.6 C55A6.7 C55B6.1 C55B6.4 C55B7.11 C55C3.1 C56C10.6 C56C10.7 C56E6.7 C56G2.15 C56G2.9 C56G3.2 caap-1 cacn-1 cah-1 cah-2 cal-3 cal-4 calm-1 calu-1 calu-2
cam-1 camt-1 cank-26 capa-1 capg-1 capg-2 cas-2 casc-3 cash-1 cat-1 cat-2 cat-6 catp-5 catp-6 cbn-1 cbp-1 CC8.3 cca-1 ccch-3 ccch-5 ccd-5 ccdc-12 ccdc-55 ccep-290 ccep-97
ccm-2 ccpp-1 cct-1 cct-2 cct-4 ccz-1 CD4.1 CD4.11 CD4.8 cdc-25.3 cdc-26 cdc-42 cdc-48.3 cdc-5L cdc-6 cdc-73 cdd-1 cdf-2 cdgs-1 cdh-1 cdh-3 cdh-4 cdh-8 cdk-4 cdkl-1
cdkr-3 cdl-1 cdr-2 cdr-3 cdr-4 cdr-6 cdt-1 cdt-2 cebp-2 cec-1 cec-10 cec-2 cec-3 cec-5 cec-6 cec-7 cec-8 ced-11 ced-2 ced-3 ced-5 ced-7 ced-9 ceeh-1 ceeh-2
ceh-14 ceh-16 ceh-17 ceh-18 ceh-2 ceh-20 ceh-21 ceh-23 ceh-28 ceh-30 ceh-36 ceh-37 ceh-43 ceh-45 ceh-5 ceh-54 ceh-57 ceh-58 ceh-63 ceh-75 ceh-79 ceh-82 ceh-85 ceh-88 ceh-9
ceh-91 ceh-93 cepr-104.3 ces-1 cest-1.1 cest-1.2 cest-15 cest-16 cest-19 cest-2.1 cest-2.2 cest-24 cest-25 cest-27 cest-3 cest-31 cest-35.1 cest-5.1 cest-5.2 cest-6 cest-7 cest-9.2 cey-1 cey-2 cfap-36
cfim-1 cfim-2 cgef-1 cgh-1 cgr-1 cgt-1 cgt-3 chch-3 chd-1 chdp-1 che-11 che-2 chil-1 chil-10 chil-12 chil-14 chil-15 chil-16 chil-18 chil-19 chil-2 chil-22 chil-23 chil-25 chil-26
chil-28 chil-3 chil-4 chil-5 chil-6 chil-7 chil-9 chin-1 chmp-7 cho-1 cht-1 cht-2 cht-4 cht-5 chtb-3 chtl-1 chw-1 cic-1 cid-1 cids-1 cin-4 cip-2A cir-1 cisd-3.1 cit-1.1
cit-1.2 citk-1 cka-1 ckb-4 cki-2 ckk-1 ckr-1 ckr-2 cku-70 clc-10 clc-12 clc-17 clc-19 clc-2 clc-25 clc-26 clc-28 clc-3 clc-31 clc-4 clc-5 clc-7 cld-1 cld-9 cle-1
clec-1 clec-10 clec-109 clec-11 clec-113 clec-115 clec-116 clec-117 clec-119 clec-12 clec-122 clec-123 clec-128 clec-129 clec-13 clec-134 clec-136 clec-140 clec-141 clec-144 clec-146 clec-15 clec-153 clec-156 clec-158
clec-159 clec-162 clec-165 clec-166 clec-167 clec-172 clec-173 clec-174 clec-176 clec-178 clec-18 clec-185 clec-186 clec-187 clec-188 clec-191 clec-193 clec-2 clec-20 clec-202 clec-204 clec-205 clec-207 clec-208 clec-21
clec-214 clec-215 clec-216 clec-22 clec-221 clec-222 clec-223 clec-225 clec-226 clec-227 clec-233 clec-238 clec-239 clec-240 clec-241 clec-242 clec-244 clec-247 clec-253 clec-257 clec-258 clec-259 clec-26 clec-260 clec-261
clec-264 clec-265 clec-27 clec-29 clec-3 clec-35 clec-36 clec-39 clec-40 clec-41 clec-42 clec-43 clec-5 clec-50 clec-51 clec-54 clec-59 clec-6 clec-60 clec-61 clec-62 clec-63 clec-64 clec-69 clec-70
clec-74 clec-75 clec-8 clec-80 clec-85 clec-87 clec-96 clec-97 clec-98 clh-5 clic-1 clk-1 clk-2 cln-3.1 cln-3.2 clp-1 clp-10 clp-7 clp-8 clpr-1 clr-1 clu-1 cmd-1 cmk-1 cnc-1
cnc-10 cnc-11 cnc-3 cnc-5 cnd-1 cng-1 cni-1 cnk-1 cnnm-3 cnp-2 cnp-3 cnt-1 cnx-1 coa-3 coa-5 coa-6 cof-2 cogc-1 cogc-6 cogc-8 coh-3 coh-4 col-103 col-105 col-106
col-110 col-114 col-116 col-117 col-12 col-120 col-121 col-124 col-125 col-13 col-130 col-131 col-135 col-137 col-140 col-141 col-142 col-143 col-146 col-148 col-149 col-151 col-152 col-157 col-158
col-162 col-163 col-167 col-168 col-170 col-171 col-174 col-178 col-180 col-184 col-187 col-2 col-20 col-3 col-33 col-35 col-36 col-37 col-40 col-45 col-46 col-47 col-49 col-50 col-53
col-58 col-61 col-62 col-68 col-69 col-7 col-71 col-73 col-74 col-75 col-76 col-80 col-84 col-87 col-9 col-90 col-91 col-92 col-96 col-97 com-1 comp-1 comt-2 comt-3 comt-4
copd-1 copz-1 coq-1 coq-2 coq-5 coq-6 cox-11 cox-15 cox-18 cox-19 cox-5A cox-6C cpar-1 cpb-1 cpb-2 cpb-3 cpd-1 cpd-2 cpg-18 cpg-2 cpg-20 cpg-3 cpg-7 cpna-1 cpna-2
cpna-3 cpna-4 cpna-5 cpsf-3 cpsf-4 cpt-1 cpt-2 cpt-6 cpx-1 cpz-2 crb-1 cri-1 crld-1 crml-1 crn-1 crn-4 crn-7 cror-1 crp-1 csc-1 csp-2 ctbp-1 ctf-8 ctl-3 ctnb-1
ctsa-2 ctsa-4.1 ctsa-4.2 cua-1 cuc-1 cul-2 cul-3 cul-5 cul-6 cup-2 cup-5 cus-2 cut-1 cut-3 cut-6 cuti-1 cutl-10 cutl-11 cutl-12 cutl-13 cutl-17 cutl-18 cutl-19 cutl-20 cutl-24
cutl-29 cutl-3 cutl-6 cutl-8 cwc-15 cwp-1 cwp-5 cya-1 cya-2 cyc-1 cyc-2.2 cyd-1 cye-1 cyk-7 cylc-1 cyn-11 cyn-12 cyn-15 cyn-4 cyn-5 cyn-6 cyn-8 cyn-9 cyp-13A1 cyp-13A10
cyp-13A5 cyp-13A7 cyp-13B1 cyp-13B2 cyp-14A1 cyp-14A2 cyp-14A4 cyp-14A5 cyp-23A1 cyp-25A4 cyp-25A5 cyp-29A2 cyp-29A4 cyp-31A3 cyp-31A5 cyp-33C1 cyp-33C6 cyp-33C7 cyp-33C8 cyp-33C9 cyp-33D1 cyp-33E1 cyp-33E2 cyp-33E3 cyp-34A10
cyp-34A2 cyp-34A5 cyp-34A6 cyp-34A7 cyp-34A8 cyp-34A9 cyp-35A1 cyp-35A3 cyp-35A4 cyp-35A5 cyp-35D1 cyp-37A1 cyp-37B1 cyp-42A1 cyp-44A1 cysl-2 cysl-4 cytb-5.2 cyy-1 czw-1 D1005.2 D1005.4 D1005.5 D1007.4 D1014.4
D1022.5 D1022.9 D1025.1 D1025.10 D1025.11 D1037.1 D1044.7 D1046.16 D1046.2 D1053.4 D1054.1 D1054.10 D1054.3 D1054.5 D1069.3 D1081.12 D1081.4 D1081.5 D1086.10 D1086.19 D1086.3 D1086.5 D1086.6 D1086.7 D1086.8
D1086.9 D2005.6 D2007.3 D2021.4 D2023.3 D2023.6 D2024.10 D2024.5 D2030.2 D2030.7 D2030.8 D2045.5 D2045.7 D2092.10 D2092.4 D2096.11 D2096.13 daao-1 dab-1 dac-1 dach-1 dad-1 daf-11 daf-14 daf-15
daf-22 daf-31 daf-36 daf-38 daf-4 daf-42 daf-7 daf-9 dagl-2 damt-1 dao-4 dao-6 dap-3 dars-2 daz-1 dbd-10 dbd-11 dbd-12 dbd-14 dbd-19 dbd-2 dbd-3 dbd-5 dbd-7 dbd-9
dbl-1 DC2.5 dcaf-13 dcr-1 dct-10 dct-11 dct-12 dct-13 dct-14 dct-15 dct-17 dct-6 dct-7 ddi-1 ddl-1 ddl-3 ddn-1 ddo-2 ddp-1 ddr-1 ddx-10 ddx-23 decr-1.1 decr-1.2 deg-1
degl-1 degl-2 degt-1 del-1 del-2 del-4 del-5 del-8 del-9 delm-2 depd-5 dex-1 dgk-1 dgn-1 DH11.5 dhc-4 dhfr-1 dhgd-1 dhhc-10 dhhc-11 dhhc-12 dhhc-13 dhhc-2 dhhc-4 dhp-1
dhps-1 dhrs-4 dhs-1 dhs-12 dhs-13 dhs-14 dhs-15 dhs-16 dhs-18 dhs-19 dhs-2 dhs-21 dhs-23 dhs-25 dhs-27 dhs-29 dhs-3 dhs-30 dhs-31 dhs-6 dhs-7 dhsl-4 dib-1 dig-1 disl-2
dkf-2 dlc-1 dlc-2 dlc-3 dlc-4 dlc-5 dlc-6 dld-1 dlgr-1 dlk-1 dma-1 dmd-4 dmsr-1 dmsr-10 dmsr-11 dmsr-12 dmsr-13 dmsr-15 dmsr-2 dmsr-3 dmsr-4 dmsr-5 dmsr-6 dmsr-8 dmsr-9
dnc-1 dnc-3 dnc-4 dnc-6 dnj-1 dnj-11 dnj-16 dnj-18 dnj-19 dnj-21 dnj-25 dnj-27 dnj-29 dnj-3 dnj-30 dnj-4 dnj-5 dnj-7 dnj-8 dnj-9 dock-11 dod-17 dod-18 dod-20 dod-21
dod-24 dod-3 dog-1 dolk-1 dop-1 dop-5 dot-1.3 dot-1.5 dpf-2 dpf-4 dpf-6 dpf-7 dpff-1 dph-1 dph-3 dph-5 dph-6 dpl-1 dpm-1 dpm-3 dpr-1 dpt-1 dpy-10 dpy-13 dpy-14
dpy-18 dpy-2 dpy-20 dpy-21 dpy-26 dpy-27 dpy-28 dpy-3 dpy-31 dpy-4 drag-1 drd-5 drh-1 drn-1 droe-8 drr-2 drsh-1 dsb-2 dsb-3 dsc-1 dscc-1 dsh-1 dsh-2 dsl-1 dsl-4
dsl-5 dsl-6 dsl-7 duo-3 dus-2 duxl-1 dvc-1 dve-1 DY3.8 dyc-1 dyci-1 dyf-13 dyf-4 dyf-5 dyf-7 dyla-1 dylt-1 dylt-2 dylt-3 dyn-1 dys-1 E01G4.3 E01G4.5 E01G4.6 E01G6.1
E01G6.2 E02A10.3 E02C12.10 E02C12.11 E02C12.6 E02C12.9 E02D9.1 E02H1.1 E02H1.5 E02H4.4 E02H4.6 E02H4.8 E02H9.2 E02H9.7 E03G2.1 E03H12.5 E03H12.7 E03H4.3 E03H4.8 E04A4.3 E04D5.4 E04F6.4 E04F6.8 eaf-1 eak-4
eakr-1 eakr-2 ears-1 eas-1 eat-17 eat-5 ebax-1 ebp-1 ech-1.1 ech-2 ech-4 ech-6 ech-9 ect-2 edc-3 edc-4 eea-1 EEED8.15 EEED8.18 EEED8.2 eef-1B.1 eef-2 efhd-1 efk-1 efl-1
efl-3 efn-3 eftu-2 EGAP4.1 EGAP5.1 egc-2 egg-2 egg-4 egg-5 egg-6 egl-13 egl-15 egl-17 egl-18 egl-21 egl-23 egl-26 egl-27 egl-3 egl-30 egl-4 egl-43 egl-44 egl-45 egl-47
egl-6 egrh-1 egrh-3 ehn-3 ehs-1 eif-2alpha eif-2Balpha eif-2Bbeta eif-2Bepsilon eif-2Bgamma eif-2D eif-2gamma eif-3.C eif-3.F eif-3.G eif-3.I eif-3.J eif-3.K eif-4A3 eipr-1 ekl-1 ekl-6 ekl-7 elf-1 elp-1
elpc-1 elpc-2 elpc-3 elpc-4 elt-1 elt-2 elt-3 elt-4 emb-1 emb-27 emb-30 emb-4 emb-8 emc-2 emc-5 end-3 endu-1 enee-1 eng-1 enpl-1 enpp-1 ent-1 ent-3 ent-4 ent-6
eor-1 eor-2 epg-6 epg-8 epic-1 epic-3 eps-8 ept-1 era-1 ercc-1 erd-2.2 erfa-1 ergi-3 erh-2 eri-1 eri-3 eri-5 erl-1 ero-1 erp-44.2 ess-2 esyt-2 etc-1 etfb-1 etfm-1
ethe-1 ets-4 ets-8 eva-1 evl-18 exc-1 exc-12 exc-13 exc-5 exc-6 exc-7 exl-1 exo-3 exoc-7 exoc-8 exos-2 exos-3 exos-4.2 exos-7 exos-8 exp-2 eya-1 E_BE45912.2 F01D5.2 F01D5.6
F01E11.3 F01F1.11 F01F1.14 F01F1.15 F01G10.9 F01G12.1 F01G12.6 F01G4.4 F02C12.1 F02C9.2 F02D10.3 F02D8.9 F02E11.4 F02E9.10 F02E9.3 F02E9.5 F02E9.7 F02H6.2 F02H6.3 F02H6.4 F02H6.71 F07A11.1 F07B10.4 F07B7.13 F07C3.16
F07C3.3 F07C4.10 F07E5.12 F07E5.5 F07E5.7 F07E5.8 F07E5.9 F07F6.1 F07F6.2 F07G11.7 F07G6.2 F07G6.9 F07H5.13 F07H5.7 F08A7.1 F08A8.8 F08B4.3 F08B6.1 F08D12.2 F08D12.4 F08D12.7 F08F1.4 F08F1.9 F08F3.1 F08F3.4
F08F3.8 F08F8.10 F08F8.7 F08G2.4 F08H9.2 F09A5.3 F09B9.4 F09C11.1 F09C12.8 F09C6.11 F09C6.14 F09E10.1 F09E10.5 F09E5.11 F09E5.3 F09E5.7 F09E5.8 F09F9.3 F09G2.1 F09G2.8 F09G8.10 F09G8.7 F10A3.11 F10A3.16 F10A3.4
F10C1.1 F10C1.8 F10C1.9 F10C2.3 F10C2.5 F10D11.2 F10D11.5 F10D11.6 F10D2.10 F10D2.12 F10D7.3 F10D7.5 F10E7.1 F10E7.9 F10E9.1 F10E9.10 F10E9.11 F10E9.12 F10E9.2 F10E9.3 F10E9.4 F10E9.5 F10E9.7 F10G2.7 F10G7.10
F10G7.12 F10G7.6 F10G7.9 F10G8.9 F11A1.2 F11A10.6 F11A5.13 F11A5.5 F11A5.9 F11C1.10 F11C1.9 F11C3.1 F11C7.2 F11D11.4 F11D11.6 F11D5.5 F11D5.7 F11E6.8 F11E6.9 F11G11.13 F12A10.8 F12D9.2 F12E12.1 F12F6.8 F13A2.1
F13A2.10 F13A2.5 F13A2.6 F13A2.9 F13A7.1 F13A7.14 F13B12.3 F13B12.7 F13B6.1 F13C5.1 F13C5.3 F13D11.3 F13D11.4 F13D12.10 F13E9.11 F13E9.13 F13G3.12 F13H10.1 F13H10.3 F13H10.5 F13H10.8 F13H10.9 F13H6.4 F13H8.12 F13H8.3
F13H8.6 F14B6.2 F14B6.3 F14B6.6 F14B8.4 F14B8.5 F14B8.6 F14D2.5 F14D2.8 F14D7.14 F14D7.2 F14D7.8 F14D7.9 F14E5.2 F14E5.8 F14F7.4 F14F7.5 F14F7.7 F14F8.8 F14F8.9 F14F9.4 F14F9.5 F14F9.6 F14H12.17 F14H12.6
F14H3.14 F14H3.6 F14H3.9 F14H8.8 F15A4.10 F15A8.1 F15B10.3 F15B9.10 F15B9.11 F15B9.6 F15B9.8 F15D4.6 F15E6.4 F15E6.5 F15E6.6 F15G9.3 F15G9.6 F15H10.10 F15H10.12 F15H10.5 F15H10.7 F15H10.8 F16A11.1 F16B12.1 F16B12.6
F16B12.7 F16B3.2 F16B3.3 F16B4.5 F16G10.1 F16G10.10 F16G10.15 F16G10.3 F16G10.6 F16G10.9 F16H6.10 F16H6.7 F17A9.5 F17B5.1 F17B5.10 F17B5.4 F17B5.6 F17B5.8 F17C11.11 F17C11.12 F17C11.13 F17C11.4 F17C11.6 F17C8.6 F17C8.9
F17E5.2 F17E9.16 F17E9.2 F17E9.5 F17H10.1 F17H10.2 F17H10.4 F18A1.1 F18A11.5 F18C5.10 F18E2.15 F18E3.10 F18E3.11 F18E3.12 F18E9.1 F18E9.4 F18E9.7 F18E9.8 F18G5.5 F18H3.1 F18H3.4 F19B10.1 F19B10.3 F19B10.5 F19B10.6
F19B2.5 F19C6.3 F19C6.5 F19C7.3 F19C7.8 F19D8.2 F19F10.11 F19G12.3 F19G12.4 F19G12.9 F20B6.1 F20C5.7 F20D1.3 F20D12.7 F20D6.10 F20D6.11 F20D6.2 F20D6.8 F20E11.17 F20E11.18 F20E11.5 F20G2.2 F20G2.5 F20G2.6 F20G4.2
F21A3.11 F21A3.3 F21A3.4 F21A9.2 F21C10.11 F21C10.13 F21C10.6 F21C3.7 F21D12.2 F21D5.5 F21D5.6 F21D5.9 F21D9.1 F21D9.3 F21E9.2 F21F3.2 F21G4.3 F21H12.2 F21H12.3 F21H7.12 F21H7.2 F22B3.5 F22B3.7 F22B5.10 F22B5.5
F22B7.1 F22B7.3 F22D3.5 F22D6.15 F22E12.3 F22E5.13 F22E5.2 F22E5.21 F22E5.6 F22E5.7 F22F4.4 F22G12.3 F22G12.4 F22H10.1 F22H10.2 F22H10.3 F22H10.5 F22H10.6 F23A7.4 F23A7.5 F23B12.1 F23B12.4 F23B2.7 F23C8.1 F23C8.7
F23C8.8 F23D12.1 F23D12.10 F23D12.3 F23D12.4 F23F1.10 F23F1.2 F23F1.4 F23F1.5 F23F1.6 F23F12.12 F23F12.13 F23G4.1 F23H11.2 F23H11.4 F23H11.5 F23H11.7 F23H12.7 F25A2.1 F25B3.2 F25B4.7 F25B4.8 F25B5.5 F25B5.6 F25E2.2
F25E5.16 F25E5.2 F25E5.8 F25E5.9 F25G6.9 F25H2.3 F25H2.7 F25H5.10 F26A1.14 F26A1.3 F26A1.7 F26A1.9 F26A3.1 F26A3.5 F26B1.1 F26B1.5 F26B1.8 F26C11.3 F26D11.12 F26D2.15 F26D2.16 F26E4.2 F26E4.7 F26F12.4 F26F12.8
F26F2.10 F26F2.11 F26F2.2 F26F2.3 F26F2.4 F26F2.5 F26F2.8 F26F2.9 F26F4.2 F26F4.6 F26F4.8 F26G1.1 F26H11.4 F27B3.5 F27B3.6 F27B3.7 F27C1.11 F27C1.13 F27C1.2 F27C8.2 F27C8.3 F27D4.4 F27D9.3 F27D9.7 F27E5.3
F27E5.5 F27E5.7 F27E5.8 F27E5.9 F28A10.10 F28A10.8 F28A10.9 F28B1.3 F28B1.4 F28B1.9 F28B12.6 F28B3.1 F28B3.10 F28B3.6 F28B4.4 F28C1.1 F28C1.3 F28C10.4 F28C6.10 F28C6.8 F28D1.6 F28E10.4 F28E10.5 F28F5.4 F28F5.6
F28F9.2 F28F9.3 F28H1.4 F28H6.6 F28H6.7 F28H6.8 F28H7.2 F28H7.3 F29A7.3 F29A7.6 F29A7.8 F29B9.11 F29B9.12 F29B9.5 F29C4.4 F29C6.1 F29D10.2 F29G9.1 F30A10.11 F30A10.14 F30A10.15 F30F8.9 F30H5.3 F30H5.5 F31A9.2
F31B9.2 F31B9.4 F31D5.6 F31E8.5 F31E9.3 F31E9.6 F31F4.11 F31F4.17 F31F6.2 F31F6.3 F32A11.1 F32A5.4 F32A5.8 F32A7.8 F32B5.2 F32B5.3 F32B5.6 F32B6.4 F32D8.11 F32D8.14 F32D8.2 F32D8.4 F32D8.5 F32D8.8 F32E10.5
F32G8.2 F32G8.3 F32H2.10 F32H2.6 F32H2.8 F32H5.3 F33A8.7 F33C8.2 F33D11.10 F33D4.4 F33D4.6 F33E11.3 F33E2.10 F33E2.4 F33G12.3 F33H12.7 F33H2.2 F34D10.3 F34H10.1 F34H10.2 F34H10.3 F34H10.5 F35A5.2 F35A5.5 F35B12.10
F35C11.4 F35C11.6 F35C11.7 F35C5.1 F35C5.3 F35C8.5 F35C8.9 F35D11.1 F35D11.3 F35D11.4 F35D2.1 F35D2.2 F35D2.3 F35E12.9 F35E2.1 F35E8.10 F35E8.13 F35E8.7 F35F10.10 F35F10.13 F35F10.14 F35F11.3 F35G12.5 F35G12.7 F35G2.1
F35G2.3 F35G2.5 F35H10.10 F35H10.5 F35H10.6 F35H12.1 F35H12.7 F35H8.4 F36A2.10 F36A2.11 F36A2.12 F36A2.2 F36A2.3 F36A2.9 F36A4.1 F36D1.13 F36D1.14 F36D1.4 F36D1.6 F36D1.8 F36D1.9 F36D3.16 F36D3.5 F36D4.4 F36F2.8
F36G3.1 F36G9.7 F36H1.11 F36H1.3 F36H12.10 F36H12.13 F36H12.14 F36H12.16 F36H12.3 F36H9.2 F36H9.4 F36H9.5 F37A4.1 F37A4.2 F37A4.4 F37A8.1 F37A8.5 F37B4.14 F37C12.14 F37C12.18 F37C4.4 F37C4.5 F37C4.6 F37C4.7 F37D6.3
F37H8.2 F37H8.5 F37H8.7 F38A1.11 F38A1.13 F38A1.15 F38A1.6 F38A1.9 F38A5.6 F38A5.8 F38A6.4 F38A6.5 F38B2.2 F38B2.3 F38B6.3 F38B6.4 F38B7.10 F38B7.3 F38E1.11 F38E1.6 F38H4.4 F38H4.6 F39B2.5 F39C12.1 F39E9.6
F39E9.7 F39F10.2 F39F10.3 F39F10.4 F39F10.5 F39G3.4 F39H11.1 F39H12.1 F39H2.3 F40A3.1 F40A3.2 F40A3.3 F40A3.4 F40A3.6 F40A3.7 F40C5.2 F40D4.12 F40E3.3 F40E3.6 F40E3.7 F40F11.3 F40F12.9 F40F8.1 F40F8.4 F40F9.3
F40G12.11 F40G12.2 F40G12.6 F40G12.7 F40G12.9 F40G9.19 F40G9.6 F40G9.8 F40H3.6 F40H6.6 F41C3.2 F41C3.7 F41C3.8 F41C6.2 F41C6.6 F41E6.12 F41E6.7 F41E6.8 F41E7.2 F41E7.9 F41G3.20 F41G3.3 F41G3.5 F41G4.5 F41G4.7
F41H10.3 F41H10.4 F41H8.1 F42A10.5 F42A6.5 F42A9.3 F42A9.7 F42C5.3 F42C5.5 F42G2.2 F42G2.5 F42G2.7 F42G4.7 F42H10.2 F43C1.5 F43C11.10 F43C11.11 F43C11.4 F43C11.5 F43C11.7 F43C9.2 F43E2.6 F43E2.9 F43G9.13 F43G9.4
F43H9.3 F44A2.3 F44A2.7 F44A6.3 F44A6.4 F44A6.5 F44B9.10 F44B9.9 F44D12.16 F44D12.19 F44D12.2 F44D12.6 F44D12.8 F44E2.10 F44E2.9 F44E5.2 F44E5.3 F44E7.12 F44E7.7 F44E7.9 F44F4.10 F44G3.7 F44G4.3 F45D11.14 F45D11.15
F45D11.16 F45D3.1 F45E1.2 F45E1.5 F45E10.2 F45E6.1 F45F2.10 F45F2.9 F45G2.7 F45G2.8 F45H10.2 F45H10.5 F46A8.5 F46B3.1 F46B3.14 F46B3.15 F46B3.7 F46B3.8 F46B3.9 F46B6.10 F46B6.13 F46B6.2 F46B6.4 F46B6.5 F46C3.2
F46C3.7 F46C5.2 F46C5.7 F46C8.1 F46E10.18 F46E10.2 F46F11.1 F46F2.4 F46F3.3 F46F5.10 F46F5.11 F46F5.12 F46F5.14 F46F5.4 F46F5.5 F46F5.8 F46G10.1 F46G10.2 F46G10.4 F46G11.4 F46G11.6 F46H5.3 F46H5.4 F46H5.5 F47B10.3
F47B10.6 F47B10.8 F47B10.9 F47B3.6 F47B7.2 F47B7.3 F47B7.5 F47B8.1 F47B8.4 F47B8.5 F47C12.12 F47D12.6 F47D12.9 F47E1.17 F47F2.1 F47G4.4 F47G6.3 F47G9.4 F47G9.6 F48A11.2 F48B9.3 F48C1.3 F48C1.6 F48C1.9 F48C5.2
F48D6.4 F48E3.2 F48E8.8 F48F5.6 F48F7.3 F48F7.5 F48G7.13 F48G7.5 F49B2.6 F49C12.15 F49C12.9 F49C5.3 F49D11.10 F49D11.11 F49D11.2 F49D11.3 F49D11.7 F49E10.4 F49E11.2 F49E11.7 F49E12.7 F49E2.2 F49E8.6 F49E8.7 F49F1.10
